Structure: SM1R.ppp
Species: Caenorhabditis elegans
Database: WormBase anatomy annotations
Description: post-embryonic cell of pedigree SM1R.ppp
Identifier: WBbt:0007311
Parent terms: is a post-embryonic cell

Genes expressed here (1):
- dig-1 (Mesocentin): WBPaper00028377
